Organism: Rattus norvegicus
Source: miEAA, GO Annotations indirect mature

microRNAs (6):
- rno-miR-141-3p
- rno-miR-181a-5p
- rno-miR-30a-5p
- rno-miR-30b-5p
- rno-miR-30c-5p
- rno-miR-34a-5p

microRNA set: negative regulation of DNA replication (GO:0008156)
